Organism: Homo sapiens
Source: miEAA, NPInter mature

microRNAs (106):
hsa-miR-548j-5p hsa-miR-130b-3p hsa-miR-338-3p hsa-miR-454-3p hsa-miR-302d-3p hsa-miR-548c-3p hsa-miR-301a-3p hsa-miR-127-3p hsa-miR-545-3p hsa-miR-557 hsa-miR-578 hsa-miR-302b-3p hsa-miR-548h-5p hsa-miR-520e-3p hsa-miR-363-3p hsa-miR-548w hsa-miR-3681-3p hsa-miR-301b-3p hsa-miR-152-3p hsa-miR-96-3p hsa-miR-520h hsa-miR-2053 hsa-miR-93-3p hsa-miR-520a-3p hsa-miR-302c-3p
hsa-miR-323b-3p hsa-miR-548b-3p hsa-miR-106b-3p hsa-miR-517b-3p hsa-miR-586 hsa-miR-130a-3p hsa-miR-23a-3p hsa-miR-1271-5p hsa-miR-579-3p hsa-miR-1322 hsa-miR-199b-5p hsa-miR-182-3p hsa-miR-199a-5p hsa-miR-520c-3p hsa-miR-6835-3p hsa-miR-21-3p hsa-miR-655-3p hsa-miR-548p hsa-miR-519a-3p hsa-miR-519d-3p hsa-miR-518a-3p hsa-miR-507 hsa-miR-17-3p hsa-miR-9-3p hsa-miR-656-3p
hsa-miR-33a-3p hsa-miR-3143 hsa-miR-33b-3p hsa-miR-942-5p hsa-miR-3171 hsa-miR-559 hsa-miR-25-3p hsa-miR-192-3p hsa-miR-532-3p hsa-miR-382-5p hsa-miR-32-3p hsa-miR-92a-1-5p hsa-miR-373-3p hsa-miR-302a-3p hsa-miR-372-3p hsa-miR-4317 hsa-miR-511-5p hsa-miR-302e hsa-miR-520g-3p hsa-miR-526b-3p hsa-miR-3184-3p hsa-miR-548a-5p hsa-miR-330-3p hsa-miR-520d-3p hsa-miR-519b-3p
hsa-miR-100-5p hsa-miR-409-3p hsa-miR-106a-3p hsa-miR-466 hsa-miR-577 hsa-miR-548i hsa-miR-3126-3p hsa-miR-362-5p hsa-miR-548d-3p hsa-miR-4295 hsa-miR-423-5p hsa-miR-548t-5p hsa-miR-367-3p hsa-miR-520b-3p hsa-miR-1256 hsa-miR-450b-3p hsa-miR-599 hsa-miR-1284 hsa-miR-340-3p hsa-miR-519c-3p hsa-miR-581 hsa-miR-148b-3p hsa-miR-3120-3p hsa-miR-15b-5p hsa-miR-92b-3p
hsa-miR-23b-3p hsa-miR-20a-3p hsa-miR-590-3p hsa-miR-527 hsa-miR-148a-3p hsa-miR-20b-3p

microRNA set: SMAD7
